Organism: Homo sapiens
Source: Human Phenotype Ontology gene annotations

Genes with this phenotype in their diseases (1):
- INSR (insulin receptor): hyperinsulinism due to INSR deficiency (OMIM:609968, 10/10)

Phenotype: Elevated circulating insulin:C-peptide ratio
Increased ratio of insulin to C-peptide in the blood circulation.
Identifier: HP:0034384
Parent terms: is a Abnormal circulating insulin concentration
